congenital toxoplasmosis
Danio rerio, Alliance of Genome Resources disease annotations

A toxoplasmosis that involves a reactivated infection of the mother transmitted to the fetus during pregnancy. Spontaneous abortion and stillbirth may occur.

Identifier: DOID:13336
Synonyms: Congenital Toxoplasma gondii Infection; Congenital Toxoplasma Infection; congenital toxoplasma infections; congenital toxoplasmoses; Fetal Toxoplasmoses; Fetal Toxoplasmosis
Parent terms: is a physical disorder; is a Central Nervous System Protozoal Infections; is a Infant, Newborn, Diseases; is a toxoplasmosis
Evidence codes: IEA electronic annotation

Associated genes (4):
- si:busm1-194e12.8 (si:busm1-194e12.8): implicated via orthology, IEA based on HLA-DQA1 (Hsa)
- mhc2daa (major histocompatibility complex class II DAA gene): implicated via orthology, IEA based on HLA-DQA1 (Hsa)
- zgc:123107 (zgc:123107): implicated via orthology, IEA based on HLA-DQA1 (Hsa)
- mhc2dga (major histocompatibility complex class II DGA gene): implicated via orthology, IEA based on HLA-DQA1 (Hsa)
